GO term: negative regulation of ERAD pathway
Species: Macaca mulatta
Database: Gene Ontology annotations
Description: Any process that stops, prevents or reduces the frequency, rate or extent of ERAD pathway.
Identifier: GO:1904293
Synonyms: down regulation of endoplasmic reticulum-associated degradation; down regulation of ERAD pathway; down-regulation of endoplasmic reticulum-associated degradation; down-regulation of ERAD pathway; downregulation of endoplasmic reticulum-associated degradation; downregulation of ERAD pathway
Parent terms: is a negative regulation of proteasomal protein catabolic process; is a negative regulation of response to endoplasmic reticulum stress; is a regulation of ERAD pathway
Regulates: negatively regulates ERAD pathway
Aspect: biological process
Evidence codes: IBA biological aspect of ancestor; IEA electronic annotation

Genes annotated directly (3):
- SVIP (small VCP interacting protein): involved in, IBA; IEA
- UBXN2A (UBX domain protein 2A): involved in, IBA; IEA
- USP14 (ubiquitin specific peptidase 14): involved in, IBA; IEA

Genes annotated directly: involved in, IEA (4):
AQP11, SGTA, UBXN1, USP25
